Organism: Danio rerio
Source: ZFIN single-gene phenotypes, by affected structure or process
Aspect: biological process

Genes whose perturbation gives this phenotype (1):
- cdc6 (cell division cycle 6 homolog (S. cerevisiae)): (process quality) cdc6<tsu21cd/tsu21cd> ZDB-PUB-171007-1

Further genes annotated to more specific terms (12):
pgrmc1 or55d1 epg5 amh cyp11a1.2 cyp11c1 dvl2 tshba fdx1b ar cyp17a1 vip

Phenotype: mating behavior
The behavioral interactions between organisms for the purpose of mating, or sexual reproduction resulting in the formation of zygotes.
Identifier: GO:0007617
Synonyms: mating behaviour
Parent terms: is a reproductive behavior
Child terms with annotated genes: courtship behavior (4); male mating behavior (10); female mating behavior (4)
